Phenotype: internal yolk syncytial layer
Species: Danio rerio
Database: ZFIN single-gene phenotypes, by affected structure or process
Description: The portion of the YSL that lies deep to the blastoderm during epiboly.
Identifier: ZFA:0000712
Synonyms: I-YSL
Parent terms: is a anatomical entity; is a portion of tissue; part of yolk syncytial layer
Aspect: zebrafish anatomy

Genes whose perturbation gives this phenotype (1):
- mapkapk2a (MAPK activated protein kinase 2a): (nucleus aggregated) mapkapk2a<p58cd> ZDB-PUB-090319-2
